inhibition of cysteine-type endopeptidase activity (GO:0097340)
Mus musculus, miEAA, GO Annotations indirect mature

microRNAs (6):
mmu-miR-3473d, mmu-miR-343, mmu-miR-674-5p, mmu-miR-712-5p, mmu-miR-3072-3p, mmu-miR-384-3p
